Disease: Meier-Gorlin syndrome 8
Species: Homo sapiens
Database: Rat Genome Database disease ontology annotations
Description: A Meier-Gorlin syndrome that has material basis in compound heterozygous mutation in the MCM5 gene on chromosome 22q12.
Identifier: DOID:0080255
Synonyms: MCM5-RELATED CONDITION; MGORS8
Parent terms: is a autosomal recessive disease; is a Meier-Gorlin syndrome
Evidence codes: IAGP association of genotype and phenotype

Genes annotated directly (1):
- MCM5 (minichromosome maintenance complex component 5): IAGP from ClinVar; IAGP from OMIM; IAGP from ClinVar PMID:25741868; 2 more
